Organism: Mus musculus
Source: DoRothEA, low-confidence levels D and E
Confidence scale: A (highest, curated) to E (lowest, predicted from motifs or co-expression)

Confidence E, negative mode of regulation (542):
Dqx1, Nupr2, Agr3, Usp43, Rnf223, Syce3, Sbsn, Wfdc2, Ocln, Osbp2, Spint2, Spata3, Guca2b, Tmem184a, Ulbp1, Elmo3, Lypd6b, Camsap3, Hsd17b2, Hsd11b2, Pwwp2b, Atoh1, Strbp, Plekhs1, Sbk1,
Arhgef16, Barx2, Stx19, Tmprss2, Entpd8, Tspan1, Map7, Stap2, Rdh13, Epha1, Tmem45b, Hs3st6, Rasal1, Gsto2, Krt75, Frat2, Ripk4, D630039A03Rik, Sfn, Efna3, Il1f9, Ly6d, Rpl10l, Ppp1r13b, Sh2d4a,
Rab11fip4, Calm4, Elapor1, Ppp1r14c, Kif16b, Ccdc185, Sapcd2, Otop3, Serpina6, Ntf5, Tgfa, Sack1f, Garin3, Foxa1, Cyp3a13, Trpv6, Shd, Aloxe3, Prr36, Cldn4, Trpv4, Kdf1, Klrg2, Plpp2, Pax2,
Pgap2, Tmem171, Sdr16c5, Ddr1, Smpd2, Slc5a8, Npm2, Ehf, Pik3c2g, Plch1, Rhov, Bicdl2, Krt19, Irx3, Pak4, Prom2, Lmntd2, Klk12, Otop2, Klf5, Sema4g, Arhgap40, Fa2h, Bpifb1, AA986860,
Vav3, Gjb5, Irx2, Atp13a5, Otos, Faah, Nkpd1, Fank1, Tesmin, Peg12, Baiap2l1, Unc93a2, Tmprss13, Hsbp1l1, Rassf7, Cimip4, Krt5, Mnx1, Ceacam1, Rorc, Ttc22, Hnf1b, Tmem61, Tmem238l, Igsf9,
Cdhr1, Scnn1g, Cyp4a31, Lmtk3, Serinc2, Dolpp1, Ugt8a, Arrdc1, Cnnm4, Ern2, Krt15, Ugt1a8, Cyb561, Eps8l1, Myh14, Uncx, Scnn1a, Bspry, Pcp2, Tmc5, Cyp3a59, Tbata, Rnf128, Lrrc26, Ush1g,
Slc13a2, Hoxc13, Fam110a, Aldh3b3, Prss8, Cyp3a41b, Slurp1, Nherf4, Fam3b, Psca, Ceacam10, Klk7, Ascc2, Styk1, Gpx2, Lpar2, Capza3, Krt32, Cyp4a10, Nup62cl, Krtap11-1, Esrp2, Abcc12, Klc3, Slc25a10,
Ifnlr1, Prss22, Nherf1, Padi3, Tox3, B3gnt3, Cds1, Anxa8, Aldh3b2, Foxq1, Stxbp2, Serpinb3b, Ovol1, Gpr87, Mycl, Gjb1, Slc27a2, Hid1, Serpinb3d, Cyp3a11, Abhd11, Lipm, Ap1m2, Pth, Tmem125,
Syngr4, Duox1, Rbm47, Isx, Sack1h, Dok7, Wnt4, Cyp3a25, Pdcl2, Myo3a, Fermt2, Vipr1, Acy3, Capn13, Crybg2, Tcerg1l, Krt18, Adgrg7, Arhgef28, Mkrn2os, Serpinb11, Hook2, Tfap2c, Pglyrp3, Sdc1,
Grid2ip, Sipa1l3, Slc37a1, Awat2, Dgkk, Jup, Serpina11, Arl14, Saa4, Cyp3a57, Fshb, Cyp4a30b, Krt33a, Msmb, Slc22a23, Ccno, Mst1r, Cyp2s1, Large2, Pheta1, Sdcbp2, Atp2c2, Smpdl3b, Prrg4, Pdzk1ip1,
Smpd3, Fam3d, Spaca4, Cyp3a41a, Calm5, Tff1, Sack1e, Tprn, Slc44a4, Sult2b1, Klk8, Svep1, Tacstd2, Fetub, Pigr, Lemd1, Irx4, Tmprss11e, Bpifa3, Nccrp1, Csn3, Fam25a, Magix, Pla2g4f, Ceacam2,
Slc29a2, Krt23, Sytl5, Klhdc7a, Chmp4c, St14, Pkp3, Cwh43, Slc6a19, AI661453, Col6a5, Ccdc187, Tgm3, Pla2g4d, Epcam, Apoa5, Grhl2, Frmpd2, Zfp296, Tlx1, Mal2, Arhgap8, Tmprss3, Cldn8, Bnipl,
Ugt1a9, Sack1b, Liph, Lgals7, Klk11, Lypd8, Macc1, Spmap2, Gprin2, Chrm1, Pls1, Cptp, Bcl2l10, Wnt7a, Hmgcs2, Rassf6, Mapk13, Sytl1, Serpinb3a, Degs2, Il36a, S100a14, Gramd1c, Ptpn3, Ccdc120,
Elf3, Cgn, F2rl1, Cnfn, Krt80, Epha10, Vamp8, Nhsl3, Hoxb13, Lad1, Ppp1r13l, Slc12a8, Tex11, Galnt3, Rab17, Pglyrp4, Acsf2, Cd164l2, Cyp3a16, Atp13a4, Dsp, Prrg2, Spint1, Gpr15lg, Rptn,
Krt6b, Serpinb3c, Sult1e1, Xdh, Inava, Marveld2, Cyp2j13, Cxcl17, Il1a, Cblc, Foxn1, Cyp24a1, Shh, Spdef, Tmprss11f, Bik, Cyp4f14, Rab27b, Serpinb12, Pla2g3, Atp6v0a4, Misp3, Prr15, Dmkn, Rnf43,
Rab25, Plek2, Stard10, Scgb2a2, Notum, Ttc6, Cyp4f40, Mcat, Dcdc2a, Slc5a1, Tstd1, Reep4, Muc15, Unc93a, Dsg3, Hepacam2, Itgb6, Lsr, Cdc42bpg, Ugt1a10, Rassf10, Mt4, Cyp3a44, 2810459M11Rik, Krtap3-2,
Rxfp1, Adgrv1, Map3k9, Tmprss4, Nr0b2, Ckmt1, Exph5, Capns2, Otx1, Myo5b, Lrrc31, Rbbp8nl, Agr2, Krt31, Mlph, Sbpl, Evpl, Tns4, Kif12, Lamb3, Gramd2a, Calml3, Krtap4-7, Lratd1, Bnip5,
Sh3rf2, Trim31, Edaradd, Tex35, Psd4, Epn3, Tjp3, Llgl2, Casr, Vtcn1, Rnf39, Smco4, 2200002D01Rik, Dmbt1, Arhgef38, Krt33b, Ms4a8a, Wwc1, Hnf4g, Sox9, Ccdc88c, Ano9, 2610528J11Rik, Ihh, Cldn3,
Cylc1, Pof1b, Rps6ka1, Cnksr1, Elf5, Lfng, Smim22, Foxa2, Folr1, Tm4sf5, B4galnt3, Klk10, Sptssb, Irf6, Sprr4, Slc34a2, Marveld3, Prkcz, Prss16, Def6, Serpinb5, Espn, Vsig2, Kcnk10, Ptk6,
Erbb3, Cyp2j9, Nipal1, Krt17, Ttc39a, Psors1c2, Cyp2c55, Adgrf2, Tnfrsf13b, Krtcap3, Fxyd3, Sstr3, Scel, Erbb2, Spink5, Tmem139, Sox21, Gmnn, Garin5b, Sh3yl1, Krt6a, Frat1, Serpinb13, Esrp1, Spink4,
Tnk1, Amn, Eps8l2, Syt8, Mfsd6l, Krtap3-3, Cyp4f15, Tfcp2l1, Col17a1, Leng9, Limk2, Foxa3, Tmem102, Mroh2a, Ugt2a3, Krtap5-2, Cxadr, Ildr1, Nectin4, Prr15l, Cdh1, Mab21l4, Ybx2, Sowahb, Tmem238,
Ggt6, Cspg4, Grb7, Prdx5, Crb3, Epb41l4b, Krt78, Iqank1, Plekhg6, Ms4a12, Foxj1, Tlcd1, Tmc4, Chdh, Slc22a6, Cyp4a32, Wdr72

Transcription factor: Ovol2 (ovo like zinc finger 2)
